Organism: Homo sapiens
Source: ChEA3 tissue library, all tissues
Content: genes co-expressed with the factor in samples of this tissue

Co-expressed genes (300):
RP4-816N1.8, SPATA31F1, PRM3, SRRM5, C20orf173, TXNDC2, HMGB4, RP11-360D2.1, CCDC188, CFAP144P1, CCDC54, SPATA31F2P, GARIN3, TNP1, FAM187B, RP11-404K5.2, C20orf141, RP11-104H15.12, SPATA31D1, OR7E156P, RP11-1379J22.7, RNF151, PRM1, RNF148, AC130709.1,
GARIN6, RP11-526D8.7, RP11-798K23.3, OR2H1, SLC6A10P, CABS1, KIF2B, GOLGA6L22, C10orf120, TSKS, OR7E104P, TMEM31, GARIN5B, RP11-566K19.5, TMEM191A, GOLGA6B, GTSF1L, PCDHGA4, GOLGA6L6, SPANXN5, TRIM42, RP11-100G15.12, RP11-1023L17.2, SPATA31C2, RP11-384K6.6,
DRICH1, RP11-727F15.14, H1-7, RP11-578F21.4, CAPZA3, PRNT, SPATA31A3, UBL4B, RP11-244K5.6, DUSP21, TMCO5B, MRC2, FAM186A, TBC1D3F, GOLGA6L10, SPATA31D5P, GOLGA6L5P, HLA-F, GOLGA6D, RNF133, OR7E101P, SOFU1, GOLGA6C, TSSK6, TBC1D28,
PCSK4, FSCB, TWIST2, SPACA4, SPATA31A1, TTLL8, GARIN1B, RP11-613H2.1, ACTL7B, PRR30, TMCO2, CTB-134H23.2, RP11-266L9.3, TBATA, LRTM3, CCDC185, SPATA31E1, TEX44, RP11-457D20.2, SEPTIN4, GOLGA6L7, DNAJB8, RNASEH1P2, RP11-15B24.3, OXCT2,
U51561.1, EVX1, RP11-114H24.2, SPATA3, CALR3, LELP1, C21orf140, BPIFA3, TMEM191C, ELOA2, C3orf22, PPP1R2C, RP11-98J23.1, GOLGA2P6, GTF2IP20, P4HA2, PCOLCE, PCARE, RP11-486O13.5, SPATA31C1, TPPP2, CBY2, PRM2, LRRC37A6P, ODF1,
TPD52L3, CTC-441N14.4, TBC1D3G, PTK7, H1-9P, GOLGA6L3P, PRSS37, TCP11, OR5E1P, RP11-566K19.9, GOLGA8K, SPZ1, GTF2IP12, LMNTD2, GOLGA6L2, PRSS54, MROH5, SMCP, SPPL2C, CIMAP1D, CTA-246H3.8, SOX30, C16orf78, AKAP4, FAM209A,
NSUN4, RP11-24M17.5, PGK2, FBXO39, ADAM6, ZBTB47, HOMER2P1, NPIPB6, SUMO1P1, STPG3, TBC1D3B, IQCF4P, SPEM1, RP11-974F13.5, DNAJB7, ACTRT2, RAB11FIP5, RHOBTB3, AP2A1, ZDHHC19, HSFY1P1, FAM153A, SPATA31A5, PRRX1, NPIPB7,
UBE2U, TSSK3, SPMAP1, FNDC8, FAM209B, HOMER2P2, SPANXN1, LRRC37A3, TMEM191B, AXDND1, SPEM2, ACKR5, LRRC74A, ERICH2, RP11-848G14.5, ADGRA2, RTP5, TEKT5, ACSBG2, TRIM17, RP11-823P9.3, BOD1L2, RP11-483E23.2, KRT33A, TBC1D3P1,
C10orf62, NEFHP1, TBC1D29P, GARIN1A, TWIST1, TEX55, IGFBPL1, ACTL7A, PHF7, SORBS3, UBQLN3, CRISP2, GOLGA8F, ZNF513, COL6A1, GOLGA6L17P, UBQLNL, HSFY2, COL16A1, PRRX2, ADAM33, GARIN2, GOLGA2P9, DDR2, TMPRSS4,
C22orf46P, COL1A1, EIF4BP8, CEMIP, ACKR4, LGALS1, TBC1D26, CPAP, EVX2, FRMD6, COL12A1, OR11K1P, C1QL4, RP11-402G3.5, GOLGA8O, RECK, SMKR1, EFEMP2, OXCT2P1, SPATA31A6, DBIL5P, TBC1D3P2, CTAGE1, AC000095.12, SLIT3,
TSSK2, RAD21L1, COL6A2, SPATA31D3, MMP2, MAST2, RP13-254B10.1, RP11-91K8.4, FBLN2, EQTN, NPIPB4, MS4A6E, COX8C, TNFRSF11B, MS4A14, C2orf78, SF3B2, ODF2, SYDE1, CCDC116, RP11-527L4.9, C22orf31, RP11-249L12.1, OSR1, VEGFC,
FSTL1, CCDC63, TIMP2, SLC39A13, RCN3, HSPA1L, OSR2, IGFBP6, ALLC, CALU, FBN1, ATXN3L, RP11-147L13.7, NT5DC4, ZMYND15, CCDC196, PLSCR2, RP11-632K20.6, SPATA20, SCARF2, LAMB2, GIGYF2, TMEM119, LAYN, MXRA8

Transcription factor: SHOX2 (SHOX homeobox 2)
